Gene set: Pancreas-b cell
Species: Homo sapiens
Database: Harmonizome dataset Tabula Sapiens Gene-Cell Associations
Description: b cell from pancreas associated with CL_0000236 (Tabula Sapiens)
Set type: cell type
Association: gene-cell type associations by differential expression of gene across cell types
Measurement: gene expression by RNA-seq

Genes (100):
PRPS2 ENO3 POPDC2 ABCA3 PEBP4 MMP11 AMY2B ASB2 AGMAT KLK1 CTRL CEL CSTB SLC8A1 VPREB3 CTRC GATM APOC1 ACP5 SLC25A4 GNMT CRYZ AKR1B1 GSTM3 MACROD2
EMC10 PFKP NAV1 PLA2G1B LPCAT1 RASGRF1 CLIC3 LRRK2 PEG10 CRYL1 SLC16A4 SNTA1 PPP1R12B GCHFR SLC45A3 AICDA ISYNA1 C1QB SPINK1 FDX1 BEST4 SLC4A4 HOPX AK5 CPB1
DPF3 SMIM24 MDH1 PRICKLE1 SOX12 CD79B AQP8 KCNQ5 TSPAN2 ACY3 SC5D DENND5B PDIA2 GP2 NCAM1 SYNGR3 CCDC28B TET1 CELA2A LGALS4 SDK2 HILPDA PDLIM5 SPINK2 BDH2
CCDC141 SHMT1 UPK3A SUGCT TMEM79 QPRT FASN FTL TESC EFHB ACTA2 STAG3 CPA1 LACTB2 ELP5 SUCLG1 CD79A SERPINI2 SLC16A1 HLA-DRA TRIM24 CHCHD10 BANK1 MFSD2A ATP2A1
